Autosomal dominant late onset Parkinson disease
Homo sapiens, Enrichr library DisGeNET

Set type: genes associated with a disease
Resource: https://www.disgenet.org

Genes (10):
CHCHD2, DNAJC13, EIF4G1, GBA1, GIGYF2, LRRK2, PINK1, PRKN, SNCA, VPS35
